D-glucose binding
Canis lupus familiaris, Gene Ontology annotations

Binding to D-enantiomers of glucose.

Identifier: GO:0005536
Parent terms: is a monosaccharide binding
Aspect: molecular function
Evidence codes: IEA electronic annotation; ISS sequence or structural similarity

Genes annotated directly (1):
- SLC2A3 (solute carrier family 2 member 3): enables, IEA; ISS

Genes annotated directly: enables, IEA (8):
- G6PD (glucose-6-phosphate dehydrogenase)
- GCK (glucokinase)
- HK1 (hexokinase 1)
- HK2 (hexokinase 2)
- HK3 (hexokinase 3)
- HKDC1 (hexokinase domain containing 1)
- PYGL (glycogen phosphorylase L)
- SLC2A8 (solute carrier family 2 member 8)
